Organism: Mus musculus (genes given as human orthologs)
Source: Harmonizome dataset MPO Gene-Phenotype Associations
Set type: phenotype
Association: gene-phenotype associations from phenotyping studies of knockout mice
Measurement: association by various assays depending on phenotype

Genes (55):
- MAP1B (microtubule associated protein 1B)
- NEUROD4 (neuronal differentiation 4)
- PEX2 (peroxisomal biogenesis factor 2)
- ZNF423 (zinc finger protein 423)
- UNC5C (unc-5 netrin receptor C)
- CDK5 (cyclin dependent kinase 5)
- ZIC1 (Zic family zinc finger 1)
- MET (MET proto-oncogene, receptor tyrosine kinase)
- KHDRBS1 (KH RNA binding domain containing, signal transduction associated 1)
- LMNB2 (lamin B2)
- MYH10 (myosin heavy chain 10)
- POMK (protein O-mannose kinase)
- DNER (delta/notch like EGF repeat containing)
- B4GALT2 (beta-1,4-galactosyltransferase 2)
- ZIC4 (Zic family zinc finger 4)
- ZBTB18 (zinc finger and BTB domain containing 18)
- FOXP2 (forkhead box P2)
- AHI1 (Abelson helper integration site 1)
- VLDLR (very low density lipoprotein receptor)
- PAX5 (paired box 5)
- CEP290 (centrosomal protein 290)
- OTX1 (orthodenticle homeobox 1)
- ABL1 (ABL proto-oncogene 1, non-receptor tyrosine kinase)
- CTNNA2 (catenin alpha 2)
- MID1 (midline 1)
- DSCAM (DS cell adhesion molecule)
- RELN (reelin)
- NFIA (nuclear factor I A)
- GRID2 (glutamate ionotropic receptor delta type subunit 2)
- SKOR2 (SKI family transcriptional corepressor 2)
- POMGNT1 (protein O-linked mannose N-acetylglucosaminyltransferase 1 (beta 1,2-))
- CCND2 (cyclin D2)
- GLI2 (GLI family zinc finger 2)
- NPAS3 (neuronal PAS domain protein 3)
- GAS1 (growth arrest specific 1)
- PLXNB2 (plexin B2)
- POU1F1 (POU class 1 homeobox 1)
- FKRP (fukutin related protein)
- GNPAT (glyceronephosphate O-acyltransferase)
- GLI3 (GLI family zinc finger 3)
- KCNJ6 (potassium inwardly rectifying channel subfamily J member 6)
- LMX1A (LIM homeobox transcription factor 1 alpha)
- EN1 (engrailed homeobox 1)
- DAB1 (DAB adaptor protein 1)
- TMEM176B (transmembrane protein 176B)
- NFIB (nuclear factor I B)
- LRP8 (LDL receptor related protein 8)
- PLCB4 (phospholipase C beta 4)
- FIGN (fidgetin, microtubule severing factor)
- RORA (RAR related orphan receptor A)
- ATOH1 (atonal bHLH transcription factor 1)
- CERS1 (ceramide synthase 1)
- CXCR4 (C-X-C motif chemokine receptor 4)
- TP53 (tumor protein p53)
- EN2 (engrailed homeobox 2)

Gene set: abnormal cerebellar foliation
any anomaly of the pattern of the ten cerebellar lobules; in mammals, the vermis portion of the cerebellum has a foliation pattern along the AP axis that is distinct from the lateral cerebellar hemispheres and the intermediate zone that separates the vermis from the lateral hemispheres; in addition, each of the ten basic lobules can be subdivided into sublobules but strain and species differences are reported (Mammalian Phenotype Ontology, MP_0000857)
Link: http://www.informatics.jax.org/searches/Phat.cgi?id=MP:0000857
